Organism: Drosophila melanogaster
Source: FlyBase gene groups

Members (272):
wek, CG13123, CG31365, CG2120, Opbp, Paris, Sry-beta, CG2712, zf30C, CG7368, CG10543, salr, trem, ssp, shn, noc, pita, Prdm13, ATbp, Sry-delta, jing, CG42741, CG44002, grau, hkb,
MTF-1, CG7271, az2, dwg, CG10147, CG7963, CG43689, CG4820, CG1603, btd, CG31388, CG11906, Aef1, erm, nerfin-1, DZIP1, CG2129, wor, ovo, CG15336, CG17186, CG1602, pho, mamo, CG3065,
CG1024, CG9890, M1BP, MBD-R2, CG12219, Zaf1, Lime, scrt, CG2202, Zif, seq, jim, CG3032, CG14667, Br140, CG14050, CG30431, CG15514, nerfin-2, Plzf, CG11398, CG42726, Spps, sens, CG8478,
CG16779, Boh1, CG6689, CG6765, MESR4, Trl, CG11695, fru, CG13775, CG12391, CG17803, chinmo, CG14441, CG7987, CG31224, CG15073, CG17359, CG8089, sens-2, su(Hw), CG10348, CG4318, CG31441, ab, ush,
CG17385, sug, CG14710, term, CG9932, CG12605, CG12071, CG4854, Kah, sqz, cas, CG2889, zfh2, CG1233, BuGZ, CG6813, odd, rgr, CG11456, zld, CG15435, ttk, CG4374, CG30020, CG43347,
CG16863, CG10669, MTA1-like, luna, CG18265, CG17612, CG18476, Cph, ken, CG17806, l(3)neo38, D19A, dbr, CG15710, CG11696, crol, Meics, dar1, CG4360, Odj, CG34376, CG7101, CG10654, drm, ouib,
her, mld, disco, phol, D19B, topi, CG18011, Clamp, Dlip1, Glut4EF, CG31612, br, CG9609, CG11560, CkIIalpha-i1, CG11247, prg, CG10431, CG4424, Hinfp, ci, CG10959, bowl, CG6654, CG12236,
kmg, CG10462, CG1529, cbt, CG4496, Asciz, Cf2, lola, CG10366, CG17328, CG6791, Blimp-1, kipf, CG3847, CG8319, CG4730, CG10979, Kr-h1, CG1663, opa, Nnk, CG3407, CG10274, CG8301, Neu2,
ich, Dref, CG18262, CG9215, CG10321, CG17568, indra, CG7386, CG10631, Phs, tsh, CG32767, CG5245, esg, CG15269, klu, tio, ranshi, Cp190, CG7691, CG8944, zfh1, CG12769, Sp1, hb,
pad, CG12942, CG18764, CG8159, CG4282, CG8388, sob, CG14711, CG14655, tef, CG1647, CG3281, CG12299, CG4707, lmd, Klf15, wdn, gl, CG11902, CTCF, CG32121, CG6254, peb, Kr, chn,
nom, pzg, salm, idc, sna, CG1792, hang, disco-r, sr, CG13287, cg, CG17801, ZIPIC, CG17361, CG12054, CG12744, L, dati, bdwf, rn, CG2116, ham

Gene group: C2h2 zinc finger transcription factors (ZF-C2H2)
Identifier: FBgg0000732
Parent terms: subgroup of Zinc finger transcription factors (ZN-TF)
